# vesicle

Organism: Xenopus tropicalis
Source: Gene Ontology annotations
Aspect: cellular component
Further genes annotated only to more specific terms: 1024
Evidence codes: IBA biological aspect of ancestor; IEA electronic annotation; ISS sequence or structural similarity

Any small, fluid-filled, spherical organelle enclosed by membrane.

Genes annotated directly (2):
- dctn2 (dynactin subunit 2): located in, ISS
- vps26a (VPS26 retromer complex component A): located in, ISS

Genes annotated directly: located in, IEA (11):
cd63, has2, picalm, rab29, rab32, rab38, rabgef1, stx10, stx6, tsg101, XB5873314

Genes annotated directly: is active in, IBA (24):
LOC100492744, pla2g4f, LOC100498318, gigyf2, LOC100491571, abo.4, LOC100492907, slc34a3, LOC100488200, XB5728872, LOC101734865, LOC100491908, abo, cd2ap, pacrg, slc34a2, gak, LOC100491742, abo.2, LOC116406760, XB990108, cst3, dnajc6, LOC105945141

Identifier: GO:0031982
Parent terms: is a membrane-bounded organelle
Child terms with annotated genes: vesicle membrane (555); vesicle lumen (6); intracellular vesicle (1010); extracellular vesicle (15)
